microRNA set: aspartate transmembrane transport
Species: Homo sapiens
Database: miEAA, miRPathDB GO Biological process mature

microRNAs (1):
- hsa-miR-1-3p
